Gene list: RERFLCKJ LUNG
Species: Homo sapiens
Database: Enrichr library Cancer Cell Line Encyclopedia
Set type: genes highly expressed in a cancer cell line relative to other lines
Resource: https://portals.broadinstitute.org/ccle/home

Genes (191):
UPK3B, LZTR1, DNAI4, BNIPL, HAL, RAB26, GRAMD2A, C8orf34, C5AR2, BTBD8, CTBS, PDZD2, CCN5, SEC16A, LOC100506860, LINC00319, MAP10, LINC00113, PRR18, RNF39, SPAG17, CASC2, TFF1, CRISP3, ACTRT2,
TTTY14, KCNK15, LOC100507513, C22orf23, CYP24A1, TMEM167B, LOC100507506, CSF2RA, HFE, SMIM5, PIGK, C21orf91-OT1, ERLN, SH3GLB1, ZNF677, GNA14, FILIP1, RPAP2, TMEM71, USP33, GNPTG, CFAP206, LDHC, SMOX, PDE4D,
MAGIX, GALNT16, SELENOF, TMEM61, KRTCAP2, GDAP2, AGR3, PSCA, CGA, BMP5, PDE8B, FFAR4, ANXA9, TMEM79, OVGP1, ATP6V0A4, LOC154822, PRSS27, LOC648691, MUC15, RORC, FUT3, C19orf18, MSLN, SACK1E,
EDARADD, ELF5, LOC100652843, NXNL2, ALDH1L1, SPRY3, ENPP1, ZNF750, CAPN12, PTP4A1, NR4A2, NCCRP1, CYP4X1, MAFK, GGT6, NAALADL2, LOC100505774, DNAJC28, RASD1, VTCN1, PPP1R11, KLHL22, BDKRB2, CPAMD8, NCSTN,
MINDY1, PF4, SDR9C7, SPEM2, SLC45A4, SNAP29, LOC338651, TRIM45, SPNS2, SLC35A3, PRKAA2, TTYH1, CASC15, BPIFB1, NANS, PDE8A, PP14571, ATOH8, MAPK4, OR7A10, AZGP1, TCHH, FGA, INSL4, SOX15,
PPBP, TM2D1, SPTSSB, PLAC1, FPGT, ZZZ3, LOC100127974, ACOX1, PTPRH, ALG14, TMPRSS11E, LMTK3, PKHD1, PIP, LOC100505989, LOC100507201, DSCAM-AS1, VSTM2L, FURIN, LINC00486, FGB, SPDEF, HGSNAT, PPIL2, OR12D3,
SRP54, MUC6, TMED5, P2RY6, PXT1, MFSD6L, ODF2L, GSEC, MUC5B, FGG, FLVCR2, CPZ, ATG9B, OAZ3, CRACR2B, SULT2B1, XK, GTF2B, CPNE4, LOC503519, FIBCD1, LYPD3, RHOV, ATP11A, LOC100505683,
SERHL2, NPW, GPR153, RPF1, PDXDC1, THAP7, TBX1, SPOCK2, PNPLA2, SMOC1, BCAS1, C2CD4A, TMEM213, BBOF1, DNAI3, C20orf173
